# geranylgeranyl diphosphate biosynthetic process

Organism: Sus scrofa
Source: Gene Ontology annotations
Aspect: biological process
Evidence codes: IEA electronic annotation

The chemical reactions and pathways resulting in the formation of geranylgeranyl diphosphate.

Genes annotated directly: involved in, IEA (6):
GGPS1 HMGCR HMGCS1 LOC100625049 MVD PMVK

Identifier: GO:0033386
Synonyms: geranylgeranyl diphosphate anabolism; geranylgeranyl diphosphate biosynthesis; geranylgeranyl diphosphate formation; geranylgeranyl diphosphate synthesis
Parent terms: is a phospholipid biosynthetic process; is a terpenoid biosynthetic process; is a geranylgeranyl diphosphate metabolic process
